# intra-Golgi vesicle-mediated transport (GO:0006891)

Organism: Homo sapiens
Source: miEAA, GO Annotations indirect mature

microRNAs (438):
hsa-miR-3646, hsa-miR-497-3p, hsa-miR-940, hsa-miR-155-5p, hsa-miR-320a-3p, hsa-miR-4682, hsa-miR-767-5p, hsa-miR-3670, hsa-miR-499a-3p, hsa-miR-4286, hsa-miR-4733-5p, hsa-miR-15b-5p, hsa-let-7f-2-3p, hsa-miR-6773-5p, hsa-miR-33a-5p, hsa-miR-455-3p, hsa-miR-6127, hsa-miR-4762-5p, hsa-miR-142-3p, hsa-miR-4685-3p, hsa-let-7a-3p, hsa-miR-1185-1-3p, hsa-miR-3184-3p, hsa-miR-545-5p, hsa-let-7b-5p,
hsa-miR-513c-5p, hsa-miR-488-3p, hsa-miR-6837-5p, hsa-miR-603, hsa-miR-934, hsa-miR-205-5p, hsa-miR-610, hsa-miR-510-3p, hsa-miR-7154-3p, hsa-miR-6760-5p, hsa-miR-513a-5p, hsa-miR-193b-3p, hsa-miR-6511b-5p, hsa-miR-1249-5p, hsa-miR-1200, hsa-miR-532-5p, hsa-miR-126-5p, hsa-miR-1301-3p, hsa-miR-4252, hsa-miR-16-5p, hsa-miR-30a-5p, hsa-miR-2110, hsa-miR-7847-3p, hsa-miR-21-5p, hsa-miR-6786-3p,
hsa-miR-627-3p, hsa-let-7e-5p, hsa-miR-551b-5p, hsa-miR-6880-5p, hsa-miR-1260b, hsa-miR-500b-3p, hsa-miR-4477a, hsa-miR-5588-3p, hsa-miR-2053, hsa-miR-548az-3p, hsa-miR-3921, hsa-miR-3689c, hsa-miR-548an, hsa-miR-503-5p, hsa-miR-4753-3p, hsa-miR-6749-3p, hsa-miR-875-5p, hsa-miR-103a-3p, hsa-miR-30b-5p, hsa-miR-7153-5p, hsa-miR-939-3p, hsa-miR-6859-5p, hsa-miR-8059, hsa-miR-423-3p, hsa-miR-101-5p,
hsa-miR-4458, hsa-miR-922, hsa-miR-195-5p, hsa-miR-3116, hsa-miR-6511a-5p, hsa-miR-6893-5p, hsa-miR-4746-3p, hsa-miR-92a-3p, hsa-miR-101-3p, hsa-miR-1910-3p, hsa-miR-548h-3p, hsa-miR-646, hsa-miR-30b-3p, hsa-miR-19b-2-5p, hsa-miR-760, hsa-miR-3662, hsa-miR-326, hsa-miR-5583-5p, hsa-miR-3151-5p, hsa-miR-612, hsa-miR-544b, hsa-miR-596, hsa-miR-497-5p, hsa-miR-19a-5p, hsa-miR-4777-3p,
hsa-miR-198, hsa-miR-1273h-5p, hsa-miR-5701, hsa-miR-6856-5p, hsa-miR-4723-5p, hsa-miR-5088-5p, hsa-miR-6793-3p, hsa-miR-5694, hsa-miR-6870-5p, hsa-miR-6894-5p, hsa-miR-122-5p, hsa-miR-4328, hsa-miR-549a-3p, hsa-miR-149-5p, hsa-miR-3130-3p, hsa-miR-20b-5p, hsa-miR-764, hsa-miR-6761-5p, hsa-miR-18b-3p, hsa-miR-6720-5p, hsa-miR-2054, hsa-miR-377-5p, hsa-miR-8485, hsa-miR-6808-5p, hsa-miR-300,
hsa-miR-4485-5p, hsa-miR-4254, hsa-miR-548bb-3p, hsa-let-7c-5p, hsa-miR-6516-5p, hsa-miR-765, hsa-let-7f-5p, hsa-miR-345-5p, hsa-miR-6785-5p, hsa-miR-5581-5p, hsa-miR-26a-2-3p, hsa-miR-27b-3p, hsa-miR-4471, hsa-miR-5189-5p, hsa-miR-7110-3p, hsa-miR-450a-2-3p, hsa-miR-6769b-3p, hsa-miR-6857-5p, hsa-miR-4278, hsa-miR-28-3p, hsa-miR-138-1-3p, hsa-miR-4510, hsa-miR-1224-3p, hsa-miR-361-5p, hsa-miR-375-3p,
hsa-miR-374a-5p, hsa-miR-4319, hsa-miR-6129, hsa-miR-4661-3p, hsa-miR-4500, hsa-miR-296-5p, hsa-miR-1-3p, hsa-miR-4709-5p, hsa-miR-4768-5p, hsa-miR-874-3p, hsa-miR-186-5p, hsa-miR-100-5p, hsa-miR-9500, hsa-miR-548a-3p, hsa-miR-4430, hsa-miR-548ar-3p, hsa-miR-648, hsa-miR-374a-3p, hsa-miR-185-5p, hsa-miR-6731-3p, hsa-miR-499b-3p, hsa-miR-4659b-5p, hsa-miR-4482-3p, hsa-miR-26a-1-3p, hsa-miR-5003-3p,
hsa-miR-6512-3p, hsa-miR-6780b-5p, hsa-miR-4666a-3p, hsa-miR-216b-3p, hsa-miR-4301, hsa-miR-3125, hsa-miR-548f-3p, hsa-miR-423-5p, hsa-miR-4695-3p, hsa-miR-4699-5p, hsa-miR-6814-5p, hsa-miR-939-5p, hsa-miR-34a-5p, hsa-miR-4712-3p, hsa-miR-421, hsa-miR-26b-5p, hsa-miR-5094, hsa-miR-1296-5p, hsa-miR-548ac, hsa-miR-4653-5p, hsa-miR-6133, hsa-miR-7977, hsa-miR-26a-5p, hsa-miR-4297, hsa-miR-376a-5p,
hsa-miR-548au-3p, hsa-miR-4486, hsa-miR-146b-5p, hsa-miR-125b-5p, hsa-miR-4324, hsa-miR-4716-3p, hsa-miR-4781-3p, hsa-miR-589-5p, hsa-miR-3928-5p, hsa-miR-6806-3p, hsa-miR-491-5p, hsa-miR-4446-5p, hsa-miR-27a-3p, hsa-miR-106b-3p, hsa-miR-708-3p, hsa-miR-3187-5p, hsa-miR-615-3p, hsa-miR-377-3p, hsa-miR-6732-5p, hsa-miR-6860, hsa-miR-718, hsa-miR-6799-5p, hsa-miR-6883-5p, hsa-miR-4793-3p, hsa-miR-1185-2-3p,
hsa-miR-202-3p, hsa-miR-181a-2-3p, hsa-miR-4524b-5p, hsa-miR-1343-5p, hsa-miR-6849-3p, hsa-miR-215-5p, hsa-miR-92b-3p, hsa-miR-2116-3p, hsa-miR-221-3p, hsa-miR-452-3p, hsa-miR-1252-3p, hsa-miR-3166, hsa-miR-17-5p, hsa-miR-6504-3p, hsa-miR-548d-3p, hsa-miR-6809-3p, hsa-miR-3689a-3p, hsa-miR-4770, hsa-miR-7106-5p, hsa-miR-30c-5p, hsa-miR-4537, hsa-let-7f-1-3p, hsa-miR-382-5p, hsa-miR-218-5p, hsa-miR-4723-3p,
hsa-miR-4311, hsa-miR-7159-3p, hsa-miR-6130, hsa-miR-3679-3p, hsa-miR-18a-3p, hsa-miR-548e-3p, hsa-miR-3192-5p, hsa-miR-32-5p, hsa-miR-374b-3p, hsa-miR-93-5p, hsa-miR-6810-5p, hsa-miR-520a-5p, hsa-miR-524-5p, hsa-miR-2355-5p, hsa-miR-1279, hsa-miR-149-3p, hsa-miR-4776-3p, hsa-miR-3157-3p, hsa-miR-5580-3p, hsa-miR-3914, hsa-miR-3714, hsa-miR-125a-5p, hsa-miR-6838-5p, hsa-miR-6084, hsa-miR-3689b-3p,
hsa-miR-6817-3p, hsa-miR-4728-5p, hsa-miR-376b-3p, hsa-miR-3156-3p, hsa-miR-5698, hsa-miR-493-3p, hsa-miR-1296-3p, hsa-miR-192-5p, hsa-miR-335-5p, hsa-miR-633, hsa-miR-4698, hsa-miR-1294, hsa-miR-6088, hsa-miR-6873-3p, hsa-miR-4271, hsa-miR-593-5p, hsa-miR-7851-3p, hsa-miR-30d-5p, hsa-miR-5582-3p, hsa-miR-3978, hsa-miR-525-5p, hsa-miR-4725-3p, hsa-miR-2682-5p, hsa-miR-8070, hsa-miR-4483,
hsa-miR-6758-5p, hsa-miR-4642, hsa-miR-150-5p, hsa-miR-532-3p, hsa-miR-2278, hsa-miR-4316, hsa-miR-130b-5p, hsa-miR-548aa, hsa-miR-6833-3p, hsa-miR-548ap-3p, hsa-miR-4756-5p, hsa-miR-6796-3p, hsa-miR-4713-5p, hsa-miR-490-3p, hsa-miR-3652, hsa-miR-1271-5p, hsa-let-7a-5p, hsa-miR-661, hsa-miR-383-5p, hsa-miR-195-3p, hsa-miR-127-5p, hsa-miR-376a-3p, hsa-miR-324-5p, hsa-miR-4789-5p, hsa-miR-7703,
hsa-miR-122b-5p, hsa-miR-504-3p, hsa-miR-5590-5p, hsa-miR-766-3p, hsa-miR-4725-5p, hsa-miR-4668-5p, hsa-miR-342-3p, hsa-miR-6086, hsa-miR-6771-3p, hsa-miR-6724-5p, hsa-miR-6845-3p, hsa-miR-378g, hsa-miR-34b-5p, hsa-miR-6507-3p, hsa-miR-4739, hsa-miR-4763-5p, hsa-let-7i-5p, hsa-miR-8066, hsa-miR-548t-3p, hsa-miR-6794-5p, hsa-miR-3613-5p, hsa-miR-6811-5p, hsa-miR-298, hsa-miR-34b-3p, hsa-miR-4423-3p,
hsa-miR-766-5p, hsa-miR-4720-3p, hsa-miR-449a, hsa-miR-3614-5p, hsa-miR-15a-5p, hsa-miR-744-5p, hsa-miR-6763-5p, hsa-miR-182-5p, hsa-miR-106b-5p, hsa-miR-3129-3p, hsa-miR-589-3p, hsa-miR-141-5p, hsa-miR-4722-3p, hsa-miR-484, hsa-miR-6731-5p, hsa-miR-6500-3p, hsa-miR-6501-3p, hsa-miR-449b-5p, hsa-miR-4659a-5p, hsa-miR-944, hsa-miR-1293, hsa-let-7b-3p, hsa-miR-381-3p, hsa-miR-3135b, hsa-miR-3663-3p,
hsa-miR-143-3p, hsa-miR-19b-1-5p, hsa-miR-8085, hsa-miR-222-3p, hsa-miR-520d-5p, hsa-miR-6891-3p, hsa-miR-4652-5p, hsa-miR-98-5p, hsa-miR-6873-5p, hsa-miR-519d-3p, hsa-miR-6727-3p, hsa-miR-3916, hsa-miR-4634, hsa-miR-1233-5p, hsa-miR-1252-5p, hsa-let-7d-5p, hsa-miR-877-3p, hsa-miR-6077, hsa-miR-4517, hsa-miR-6515-5p, hsa-miR-3976, hsa-miR-98-3p, hsa-miR-6825-5p, hsa-miR-25-5p, hsa-miR-18b-5p,
hsa-miR-4287, hsa-miR-6779-5p, hsa-miR-582-5p, hsa-miR-4804-3p, hsa-miR-4524a-5p, hsa-miR-658, hsa-miR-539-5p, hsa-miR-449c-5p, hsa-miR-6805-5p, hsa-miR-4261, hsa-miR-3175, hsa-miR-96-5p, hsa-miR-302a-5p, hsa-miR-514b-5p, hsa-miR-30e-5p, hsa-miR-424-5p, hsa-miR-20a-5p, hsa-miR-23b-3p, hsa-miR-330-5p, hsa-miR-486-3p, hsa-miR-3183, hsa-miR-548z, hsa-miR-1285-3p, hsa-miR-6868-5p, hsa-miR-10a-5p,
hsa-miR-4685-5p, hsa-miR-508-5p, hsa-miR-4468, hsa-miR-6797-5p, hsa-miR-1321, hsa-miR-7111-5p, hsa-miR-146a-5p, hsa-let-7g-5p, hsa-miR-6892-3p, hsa-miR-3140-5p, hsa-miR-34c-5p, hsa-miR-3150a-3p, hsa-miR-6780a-5p
